Gene set: GOBP_DOPAMINE_SECRETION
Species: Homo sapiens
Database: MSigDB 2026.2.Hs, GO biological process
Description: dopamine secretion
Exact source: GO:0014046

Members (24):
- GABBR1 (gamma-aminobutyric acid type B receptor subunit 1)
- SNCA (synuclein alpha)
- GRM2 (glutamate metabotropic receptor 2)
- DTNBP1 (dystrobrevin binding protein 1)
- CHRNA6 (cholinergic receptor nicotinic alpha 6 subunit)
- DRD2 (dopamine receptor D2)
- KCNA2 (potassium voltage-gated channel subfamily A member 2)
- DRD3 (dopamine receptor D3)
- SYT4 (synaptotagmin 4)
- PNOC (prepronociceptin)
- HTR2A (5-hydroxytryptamine receptor 2A)
- PRKN (parkin RBR E3 ubiquitin protein ligase)
- SYT1 (synaptotagmin 1)
- GRM5 (glutamate metabotropic receptor 5)
- FGF20 (fibroblast growth factor 20)
- CHRNB2 (cholinergic receptor nicotinic beta 2 subunit)
- OPRK1 (opioid receptor kappa 1)
- ABAT (4-aminobutyrate aminotransferase)
- CHRNA4 (cholinergic receptor nicotinic alpha 4 subunit)
- SYT11 (synaptotagmin 11)
- GDNF (glial cell derived neurotrophic factor)
- SLC18A2 (solute carrier family 18 member A2)
- CXCL12 (C-X-C motif chemokine ligand 12)
- STX1A (syntaxin 1A)
